myopathy, lactic acidosis, and sideroblastic anemia 1
Xenopus tropicalis, Alliance of Genome Resources disease annotations

A myopathy, lactic acidosis, and sideroblastic anemia that has material basis in homozygous or compound heterozygous mutation in PUS1 on 12q24.

Identifier: DOID:0111185
Synonyms: MLASA1; PUS1-RELATED CONDITION
Parent terms: is a myopathy, lactic acidosis, and sideroblastic anemia
Evidence codes: IEA electronic annotation

Associated genes (1):
- LOC100490752 (tRNA pseudouridine synthase A): implicated via orthology, IEA based on PUS1 (Hsa), Pus1 (Mmu)
